Organism: Rattus norvegicus
Source: miEAA, miRWalk GO mature

microRNAs (7):
- rno-miR-30c-5p
- rno-miR-290
- rno-miR-30e-5p
- rno-miR-382-5p
- rno-miR-30a-5p
- rno-miR-130a-3p
- rno-miR-30b-5p

microRNA set: GO0005025 transforming growth factor beta receptor activity type i
